autosomal dominant intellectual developmental disorder 6
Homo sapiens, Rat Genome Database disease ontology annotations

An autosomal dominant intellectual developmental disorder that has material basis in an autosomal dominant mutation of the GRIN2B gene on chromosome 12p13.1.

Identifier: DOID:0070036
Synonyms: autosomal dominant intellectual developmental disorder 6, with or without seizures; autosomal dominant mental retardation 6; autosomal dominant mental retardation 6, with or without seizures; autosomal dominant non-syndromic intellectual disability 6; INTELLECTUAL DISABILITY, AUTOSOMAL DOMINANT 6; MRD6
Parent terms: is a autosomal dominant intellectual developmental disorder; is a visual epilepsy
Evidence codes: IAGP association of genotype and phenotype

Genes annotated directly (1):
- GRIN2B (glutamate ionotropic receptor NMDA type subunit 2B): IAGP from ClinVar; IAGP from OMIM; IAGP from ClinVar PMID:17576681; 13 more
